Organism: Homo sapiens
Source: TransmiR v3, literature

Activated microRNAs (1):
- hsa-mir-22: feedback loop; PMID 20523723

Transcription factor: AKT3 (AKT serine/threonine kinase 3)
